# BDH2

Organism: Homo sapiens
Source: miEAA, NPInter mature

microRNAs (9):
hsa-miR-16-2-3p hsa-miR-4254 hsa-miR-766-3p hsa-miR-605-5p hsa-miR-888-3p hsa-miR-195-3p hsa-miR-642a-5p hsa-miR-32-3p hsa-miR-338-3p
